Gene set: Citrulline transport defect
Species: Homo sapiens
Database: Enrichr library Rare Diseases AutoRIF Gene Lists
Set type: genes associated with a disease
Resource: https://amp.pharm.mssm.edu/geneshot/

Genes (17):
ATP5F1B HIP1 HP NPR1 PDK1 PDPK1 SGK1 SGK2 SGK3 SLC1A1 SLC22A5 SLC25A13 SLC6A19 SLC6A20 SLC7A5 SLC7A7 SLC7A9
